BAX complex
Mus musculus, Gene Ontology annotations

An oligomeric protein complex consisting of BAX, a member of the Bcl-2 family of anti- and proapoptotic regulators.

Identifier: GO:0097144
Parent terms: is a Bcl-2 family protein complex
Aspect: cellular component
Evidence codes: IEA electronic annotation; IPI physical interaction; ISO sequence orthology; ISS sequence or structural similarity

Genes annotated directly (1):
- Bax (BCL2-associated X protein): part of, IPI with UniProtKB:Q07817 PMID:11060313; ISS; IEA; ISO
